microRNA set: beta-2 adrenergic receptor binding (GO:0031698)
Species: Homo sapiens
Database: miEAA, GO Annotations indirect mature

microRNAs (181):
hsa-miR-4682, hsa-miR-650, hsa-miR-6129, hsa-miR-320a-3p, hsa-miR-6771-5p, hsa-miR-675-5p, hsa-miR-129-5p, hsa-miR-4433a-3p, hsa-miR-335-5p, hsa-miR-3664-3p, hsa-miR-4513, hsa-miR-212-5p, hsa-miR-5590-3p, hsa-miR-4294, hsa-miR-15b-5p, hsa-miR-4649-3p, hsa-miR-1321, hsa-miR-1324, hsa-miR-24-3p, hsa-miR-103a-3p, hsa-miR-497-5p, hsa-miR-15a-5p, hsa-miR-432-3p, hsa-miR-6073, hsa-miR-376b-3p,
hsa-miR-4493, hsa-miR-6755-5p, hsa-miR-590-3p, hsa-miR-504-3p, hsa-miR-6752-3p, hsa-miR-3612, hsa-miR-19b-3p, hsa-miR-18a-3p, hsa-miR-199a-3p, hsa-miR-744-3p, hsa-miR-548h-3p, hsa-miR-877-3p, hsa-miR-188-3p, hsa-miR-642b-3p, hsa-miR-1253, hsa-miR-4760-3p, hsa-miR-20b-5p, hsa-miR-4540, hsa-miR-3665, hsa-miR-367-5p, hsa-miR-6797-5p, hsa-miR-7158-3p, hsa-miR-424-5p, hsa-miR-6127, hsa-miR-6855-3p,
hsa-miR-17-5p, hsa-miR-4784, hsa-miR-580-3p, hsa-miR-6514-3p, hsa-miR-6501-5p, hsa-miR-615-3p, hsa-miR-5196-3p, hsa-let-7b-5p, hsa-miR-6126, hsa-miR-383-3p, hsa-miR-1910-3p, hsa-miR-4276, hsa-miR-139-5p, hsa-miR-331-3p, hsa-miR-548bb-3p, hsa-miR-205-5p, hsa-miR-4782-5p, hsa-miR-4746-3p, hsa-miR-3120-3p, hsa-miR-4439, hsa-miR-298, hsa-miR-7113-3p, hsa-miR-376a-3p, hsa-miR-6857-3p, hsa-miR-4423-5p,
hsa-miR-6130, hsa-miR-3136-5p, hsa-miR-125a-3p, hsa-miR-3646, hsa-miR-6811-3p, hsa-miR-106b-5p, hsa-miR-6847-3p, hsa-miR-6835-3p, hsa-miR-5190, hsa-miR-377-5p, hsa-miR-6838-3p, hsa-miR-532-3p, hsa-miR-4284, hsa-miR-875-3p, hsa-miR-3622b-5p, hsa-miR-4282, hsa-miR-219b-5p, hsa-miR-6888-5p, hsa-miR-423-5p, hsa-miR-424-3p, hsa-miR-5706, hsa-miR-516b-5p, hsa-miR-6080, hsa-miR-6783-5p, hsa-miR-548d-3p,
hsa-miR-888-3p, hsa-miR-214-5p, hsa-miR-1827, hsa-miR-203a-3p, hsa-miR-6838-5p, hsa-miR-3650, hsa-miR-18b-5p, hsa-miR-548ac, hsa-miR-3129-5p, hsa-miR-4274, hsa-miR-3978, hsa-miR-3148, hsa-miR-519d-3p, hsa-miR-6133, hsa-miR-4457, hsa-miR-4768-3p, hsa-miR-1252-3p, hsa-miR-136-5p, hsa-miR-1299, hsa-miR-4689, hsa-miR-20a-5p, hsa-miR-6511a-5p, hsa-miR-93-5p, hsa-miR-4735-3p, hsa-miR-3150b-3p,
hsa-miR-5698, hsa-miR-340-5p, hsa-miR-4280, hsa-miR-4266, hsa-miR-605-3p, hsa-miR-16-5p, hsa-miR-4668-5p, hsa-miR-18a-5p, hsa-miR-4793-5p, hsa-miR-6804-5p, hsa-miR-7977, hsa-miR-4466, hsa-miR-199b-3p, hsa-miR-4790-3p, hsa-miR-199a-5p, hsa-miR-6128, hsa-miR-6770-5p, hsa-miR-30c-5p, hsa-miR-3611, hsa-miR-122-5p, hsa-miR-324-3p, hsa-miR-425-3p, hsa-miR-143-5p, hsa-miR-1249-5p, hsa-miR-6858-5p,
hsa-miR-4422, hsa-miR-4756-5p, hsa-miR-6786-3p, hsa-miR-4642, hsa-miR-6812-3p, hsa-miR-765, hsa-miR-4502, hsa-miR-320b, hsa-miR-432-5p, hsa-miR-26b-5p, hsa-miR-4510, hsa-miR-5007-5p, hsa-miR-4779, hsa-miR-195-5p, hsa-miR-142-5p, hsa-miR-8055, hsa-miR-7106-3p, hsa-miR-4519, hsa-miR-4325, hsa-miR-4739, hsa-miR-1267, hsa-miR-642a-3p, hsa-miR-218-5p, hsa-miR-548z, hsa-miR-124-3p,
hsa-miR-31-3p, hsa-miR-302f, hsa-miR-142-3p, hsa-miR-155-5p, hsa-miR-7-5p, hsa-miR-8057
